ECE2 (Homo sapiens): relations recorded in curated interaction databases

ECE2 interacts with AMY1A (BioGRID) [PMID 33961781]; AMY1B (BioGRID) [PMID 33961781]; AMY1C (BioGRID) [PMID 33961781]; BAG3 (BioGRID) [PMID 23824909]; CASP10 (IntAct/BioGRID) [PMID 21988832]; CD53 (IntAct/BioGRID) [PMID 32296183]; CD86 (IntAct/BioGRID) [PMID 21988832]; CMPK1 (BioGRID) [PMID 26344197]; CST2 (BioGRID) [PMID 33961781]; CST4 (BioGRID) [PMID 33961781]; DHX40 (IntAct/BioGRID) [PMID 26186194, 28514442, 33961781]; EZR (BioGRID) [PMID 26344197]; KCNIP4 (IntAct/BioGRID) [PMID 28514442, 33961781]; KDM1A (IntAct/BioGRID) [PMID 26186194, 28514442, 33961781]; LCOR (IntAct) [PMID 35914814]; LMO7 (BioGRID) [PMID 33961781]; MTNR1A (IntAct/BioGRID) [PMID 26514267]; MUC5B (BioGRID) [PMID 33961781]; NDUFS1 (IntAct) [PMID 23455924]; PEX5 (BioGRID) [PMID 33961781]; PI4KAP2 (BioGRID) [PMID 33961781]; PNPO (BioGRID) [PMID 26344197]; RCOR1 (IntAct/BioGRID) [PMID 26186194, 28514442, 33961781]; RCOR2 (BioGRID) [PMID 33961781]; RCOR3 (IntAct/BioGRID) [PMID 26186194, 28514442, 33961781].
ECE2 interacts with RPS6KA2 (BioGRID) [PMID 26186194, 33961781]; RPS6KA3 (BioGRID) [PMID 33961781]; SYNE4 (IntAct/BioGRID) [PMID 25416956]; TP53 (IntAct) [PMID 20227041]; UBC (BioGRID) [PMID 23314748]; ZG16B (BioGRID) [PMID 33961781].